Organism: Homo sapiens
Source: Harmonizome dataset CCLE Cell Line Gene CNV Profiles
Set type: cell line
Association: gene-cell line associations by copy number variation of gene across cell lines
Measurement: copy number variation by microarray

High copy number (619):
PAGE2B, VSIG4, MIR760, USP27X-DT, MIR362, HDAC8, LINC01545, CCDC18, MIR500A, USP27X, SNORA66, SLC9A7, LOC100131564, MIR501, FGF13, LINC00891, LOC100132741, APEX2, MIR223, ALAS2, CITED1, SSX3, MIR500B, SNORD21, MIR532,
TMED5, PAGE2, FNBP1L, MIR502, LOC100129046, PAGE4, MTF2, RPL5, MIR188, NUDT4B, DR1, RP2, EVI5, JADE3, MIR660, BCAR3, DIPK1A, CLCN5, HENMT1, EEIG2, SPATA42, FNDC7, PRPF38B, GPSM2, AKNAD1,
NBPF6, WDR47, GCLM, DNTTIP2, ARHGAP29, ABCA4, GPR61, MIR197, GNAT2, AMPD2, CYB561D1, SYPL2, ATXN7L2, GNAI3, AMIGO1, SCARNA2, TMEM167B, TAF13, PSMA5, PSRC1, CELSR2, SARS1, MYBPHL, SORT1, CFAP276,
ELAPOR1, VAV3-AS1, SLC25A24, MAGED2, TXLNG, S100G, SNORA11, TSR2, GNL3L, HECW2, SYAP1, TRO, SSX5, FGD1, SSX6P, SSX1, RBBP7, CTPS2, MIR548AX, ITIH6, PFKFB1, STXBP3, CLCC1, NBPF4, MIR4693,
REG3G, REG1A, REG1B, PRMT6, NTNG1, PDGFD, COL11A1, RNPC3, VAV3, SNAR-H, LOC100129138, REG1CP, REG3A, GFI1, CFC1, SLC22A11, SLC22A12, ACTG1P4, AMY2B, RASGRP2, GPBP1, ACTBL2, CYP4F30P, CAMK1G, LAMB3,
OR2T2, NRXN2, PYGM, SF1, MAP4K2, MEN1, MMP13, MMP3, MMP12, MMP10, MMP1, WTAPP1, ARHGAP42, DCUN1D5, DYNC2H1, NCOA7, CDC42BPG, MIR192, MIR194-2, MPP1, MMP8, ANGPTL5, MIR205, MIR205HG, TRPC6,
MIR3920, CT45A2, GPHA2, PPP2R5B, EHD1, MMP27, MMP20, MMP7, WNK3, RB1CC1, ARL2, CT45A3, ARL2-SNX15, SAC3D1, SNX15, NAALADL1, ATG2A, MAJIN, BATF2, TM7SF2, FAU, ZNHIT2, MRPL49, VPS51, ZFPL1,
SYVN1, CDCA5, CATSPERH, CEP126, MIR4505, SATB1, TMEM123, BIRC2, BIRC3, CAPN1, SPDYC, PGR, GARIN2, ACOT6, CCDC196, PNMA1, ACOT4, SLC22A20P, CT45A1, SPACA5B, SPACA5, YAP1, CFAP300, SLC10A1, DNAL1,
DCAF4, ZFYVE1, RBM25, CCDC177, MB21D2, RIOX1, ATP6V1D, EIF2S1, PLEK2, TMEM229B, MIR4708, FUT8-AS1, ERH, GALNT16, DCAF5, VTI1B, RDH11, RDH12, GPHN, FUT8, RNF103-CHMP3, RMND5A, SMOC1, SLC8A3, SYNJ2BP-COX16,
SYNJ2BP, MAP3K9, ADAM21P1, COX16, ADAM21, MED6, ADAM20P1, ADAM20, TTC9, SRSF5, LOC100289511, SLC39A9, PAPLN, PSEN1, SUSD6, MIR4706, LOC100506321, GPX2, CHURC1, RAB15, PIGH, PALS1, PLEKHH1, SPTB, PLEKHG3,
ZBTB25, AKAP5, TEX21P, HSPA2, ZBTB1, MTHFD1, PPP1R36, MIDEAS, PLCL2, ZFYVE26, ARG2, EXD2, ACTN1, LOC339862, NUMB, ZFP36L1, SLC25A45, TIGD3, DPF2, ACOT2, KCNH5, PCNX1, PLEKHD1, LOC145474, SNORD56B,
TBC1D5, DPF3, WDR89, FNTB, CHURC1-FNTB, MAX, ESR2, KIAA0586, DACT1, TOMM20L, TIMM9, L3HYPDH, GPR135, JKAMP, POLA2, GPHB5, PSMA3, ARID4A, PSMA3-AS1, CDC42EP2, DAAM1, RHOJ, GUSBP3, SIPA1L1, MYH9,
FRMD8, SGPP1, SYNE2, CEP57, FAM76B, MTMR2, PPP2R5E, SIX6, C14orf39, SIX1, DHRS7, PCNX4, PPM1A, TRMT5, MIR1260B, JRKL, CCDC82, ACTR10, CCDC175, SERTAD4BP, OR51A4, SIX4, RAD51B, CDC50B, FAM89B,
ZNRD2-DT, ZNRD2, NEAT1, MNAT1, MTNR1B, RGS6, LARGE-AS1, AP5M1, RELA, MIR4489, RTN1, SIPA1, MIR4690, SLC38A6, PCNX3, JRKL-AS1, SYT16, MIR4490, IZUMO1R, ENDOD1, HEPHL1, TRIM64B, MIR612, F3, EXOC5,
FAT3, HIF1A-AS2, SNAPC1, MIR548AL, TMEM135, OR4C6, ARMH4, SMCO4, EED, SRSF8, UBTFL1, SLC71A1, SLC35A3, SASS6, AGL, GPR83, MRE11, ANKRD49, MAML2, SLC36A4, NOX4, LRRC39, LOC283194, NAA30, CCDC198,
HIF1A, PELI2, PRSS23, FZD4, LOC100506368, OR7E2P, MED17, SNORD5, SNORA25, MIR1304, SNORA8, SNORA1, SNORA18, BKGD, SNORA40, CEP295, SCARNA9, TAF1D, SNORA32, SNORD6, ABCD3, TYR, CCDC83, DEUP1, CREBZF,
TMEM126B, TMEM126A, CCDC89, DBT, HIKESHI, AMOTL1, FUT4, C11orf97, PIWIL4, KDM4E, KDM4D, CWC15, PICALM, NAALAD2, CHORDC1, TMEM260, TRMT13, RAB38, GRM5-AS1, OTX2, OTX2-AS1, VSTM5, SESN3, PRKCH, LTBP3,
MUS81, CFL1, CCDC85B, FIBP, EFEMP2, CTSW, FOSL1, FOLH1B, TRIM77, RNASEH2C, KAT5, SNX32, OVOL1, MAP3K11, LINC03033, TGIF2LX, OR4S2, MIR5698, PALMD, MIR553, RTCA, CTSC, SCYL1, CCDC81, SART1,
CPXCR1, C11orf68, DRAP1, PLPPR5, MALAT1, AP5B1, KCNK7, EHBP1L1, DNAJA1P5, GRM5, CHIA, SYTL2, OR51A2, NCKAP5, PANX1, TSGA10IP, EXTL2, CCDC90B, OLFM3, SNX7, PLPPR4, OR4P4, MIR4300, EIF1AD, CATSPER1,
CST6, BANF1, SLC30A7, DPH5, SLC35F4, S1PR1, PRCP, MIR1298, MIR1911, BCDIN3D-AS1, BCDIN3D, NCKAP5L, TMBIM6, GPR88, PCF11, ANKRD42, RAB30-DT, SNORA70E, DDIAS, CDC14A, ME3, PRB2, LOC100129620, MIR137, MIR2682,
FAM181B, VCAM1, LINC01349, LOC283332, SNORA35, MIR1264, MIR1912, MIR764, FAIM2, FLJ31662, LOC729987, TRIM49C, RAB30, UBE2V2, MIR137HG, FRRS1, GPD1, COX14, CERS5, RPS6KA6, GAL3ST3, SF3B2, KLHL4, MCM4, AQP2,
AQP6, AQP5, MIR448, CLXN, FMNL3, PTBP2, ASIC1, POU3F4, KDM3A, CEBPD, SMARCD1, NAP1L3, FAM133A, RACGAP1, CHM, NXT2, MIR3978, SNORD96B, CYLC1, RAB1B, KLC2, LINC00293, TRPC5, TRPC5OS, CHMP3,
RWDD3, TLCD4, COG3, PPDPFL, LOC100287846, PRKDC, GUCY2F, KCNE5, TMEM164, CD248, HDX, PCMTD1, CNIH2, YIF1A, TMEM151A, PACS1, LOC90784, MRPL35, MIR4779, ALG13, DCX, CAPN6, RNF103, MIR4329, AMOT,
LOC1720, TLCD4-RWDD3, ZCCHC12, CHCHD7, ALG14, MST1P2, ACSL4, SNORD94, CNN3, LOC729970, BRMS1, RIN1, B3GNT1, CYP7A1, SLC29A2, EXD3, LRRTM1, LINC00968, PENK, SNAI2, IMMT, ST3GAL5, BPNT2, MIR708, MIR5579,
MOS, ALKAL1, PSMD10, MIR4264, ATP6V1H, LCE3C, DOCK11, LONRF3, SOX17, LOC100507651, LINC00588, LOC286177, DPYD-AS1, MID2, RP1, SDCBP, PTCD3, DACH2, SLC44A3

Low copy number (218):
LOC646813, CBS, RPH3A, GPR155, ADGRG6, STAM, CENPC, TRNT1, FAM86B1, RYR1, ELP4, MSLN, MIR662, FOXP1, DGAT2L6, KCTD8, ZNF778, RYBP, CNTN4-AS2, MTHFD2L, LOC100506207, CPPED1, ABCA1, FAM90A2P, CNTNAP3B,
PITPNC1, GPR158, RPUSD1, PSMB9, CCDC3, TBX22, RASGEF1A, PALM2AKAP2, FRMD6, ARL17A, NSFP1, RPH3AL, PHKA1, NAP1L6P, PABPC1L2B, PABPC1L2A, NAP1L2, FAM226A, FAM226B, MARCHF1, WNT2B, ZNF462, TAP1, LOC100506122, XIST,
CDX4, MAP2K4P1, CHIC1, TSIX, CWF19L2, YIPF6, LOC100131047, RPS4X, HAT1, RUNX1T1, FTX, MIR374C, MIR421, MIR545, MIR374A, MIR374B, ZCCHC13, GALNT15, PBDC1, RLIM, UPRT, MAGT1, TAF9B, COX7B, PGAM4,
PGK1, CYSLTR1, EFNB1, RPS26P11, ERCC6L, PIN4, JPX, SLC16A2, PJA1, NALF2, MAGEE1, MIR384, TTC3P1, MAGEE2, FGF16, STARD8, ALG1L2, OGT, TAF1, INGX, IGBP1, SPATA31A6, FLJ44635, MBD5, GPR39,
VPS13D, NEXMIF, ATP7A, AR, ITGB1BP2, NONO, GJB1, ZMYM3, CXCR3, GCNA, MIR676, DNAH8, ZDHHC15, RTL3, EDA2R, MYZAP, GCOM1, SLC7A3, PDZD11, ARR3, KIF4A, DLG3, GDPD2, RAB41, CXorf65,
FOXO4, SNX12, IL2RG, AWAT2, P2RY10, MIR4328, ABCB7, LPAR4, SPIN4, TENT5D, AWAT1, TEX11, P2RY4, NLGN3, MED12, OTUD6A, RTL5, LINC01278, ASB12, AMER1, MIR1468, ATRX, SLC25A51, MIR548M, SH3BGRL,
HEPH, DCAF10, GPR174, FRMD8P1, LAS1L, MTMR8, ZC4H2, ITM2A, BRWD3, ZC3H12B, HMGN5, CNTN6, AGAP1, ARHGEF9, FAM238C, SMAD2, OPHN1, MAGI2, HLA-DQB2, LOC283922, SUCLG2, CFAP418-AS1, FGF7P3, CELA3A, PTGER4P2-CDK2AP2P2,
BCL2, GLDC, LOC401010, AQP7P1, CLTC, PTRH2, EDA, SHB, GOLGA8T, LRRC3-DT, LRRC3, CFAP410, TSPEAR-AS2, KRTAP10-3, KRTAP10-2, KRTAP10-1, KRTAP10-6, KRTAP10-5, KRTAP10-4, NHSL2, KRTAP12-2, KRTAP12-1, KRTAP10-8, KRTAP10-9, KRTAP12-4,
KRTAP12-3, KRTAP10-11, KRTAP10-10, SUMO3, C1orf146, BTBD8, EPHX4, MSN, LINC01547, UBE2G2, AIRE, PFKL, ICOSLG, TUBA3D, GATD3, PWP2, LOC100129027, MIR4784

Gene list: SCABER
